# decreased endocochlear potential

Organism: Mus musculus
Source: Mouse Genome Informatics, Mammalian Phenotype annotations of single-gene genotypes

reduction of the electrical potential difference between the endolymphatic and perilymphatic compartments of the cochlea

Genes whose perturbation gives this phenotype (18):
- Atp6v1b1 (ATPase, H+ transporting, lysosomal V1 subunit B1): Atp6v1b1<vtx>/Atp6v1b1<vtx> PMID:28934385
- Cachd1 (cache domain containing 1): Cachd1<em1Kjn>/Cachd1<em1Kjn> PMID:34388681
- Cldn11 (claudin 11): Cldn11<tm1Ral>/Cldn11<tm1Ral> PMID:15306639; Cldn11<tm1Sts>/Cldn11<tm1Sts> PMID:15456848
- Fbxo11 (F-box protein 11): Fbxo11<Jf>/Fbxo11<+> PMID:12943368
- Fgfr1 (fibroblast growth factor receptor 1): Fgfr1<Hspy>/Fgfr1<+> PMID:15630379
- Gjb6 (gap junction protein, beta 6): Gjb6<tm1Kwi>/Gjb6<tm1Kwi> PMID:12490528; Gjb6<tm1Kwi>/Gjb6<tm1Kwi> PMID:20858605
- Grid1 (glutamate receptor, ionotropic, delta 1): Grid1<tm1Jnz>/Grid1<tm1Jnz> PMID:17438141
- Hgf (hepatocyte growth factor): Hgf<tm1Tbf>/Hgf<tm1Tbf> PMID:32152201; Hgf<tm1.1Tbf>/Hgf<tm1.1Tbf> PMID:32152201
- Pou1f1 (POU domain, class 1, transcription factor 1): Pou1f1<dw>/Pou1f1<dw> PMID:19176829
- Pou3f4 (POU domain, class 3, transcription factor 4): Pou3f4<tm1Cren>/Y PMID:15574296; Pou3f4<tm1Tno>/Y PMID:10464101; Pou3f4<tm1Tno>/Pou3f4<tm1Tno> PMID:10464101
- S1pr2 (sphingosine-1-phosphate receptor 2): S1pr2<stdf>/S1pr2<stdf> PMID:27383011
- Scarb2 (scavenger receptor class B, member 2): Scarb2<tm1Psa>/Scarb2<tm1Psa> PMID:12620969
- Slc12a6 (solute carrier family 12, member 6): Slc12a6<tm1Tjj>/Slc12a6<tm1Tjj> PMID:14532115
- Slc26a4 (solute carrier family 26, member 4): Slc26a4<tm1Egr>/Slc26a4<tm1Egr> PMID:17299139
- Slc4a11 (solute carrier family 4, sodium bicarbonate transporter-like, member 11): Slc4a11<tm1Boet>/Slc4a11<tm1Boet> PMID:20185830
- Tyrp1 (tyrosinase-related protein 1): Tyrp1<B-lt>/Tyrp1<B-lt> PMID:8248019; Tyrp1<B-lt>/Tyrp1<+> PMID:8248019
- Usp53 (ubiquitin specific peptidase 53): Usp53<mbo>/Usp53<mbo> PMID:26609154
- Wfs1 (wolframin ER transmembrane glycoprotein): Wfs1<tm1.1Bedel>/Wfs1<tm1.1Bedel> PMID:37386014

Identifier: MP:0004411
Synonyms: decreased endolymphatic potential; low endocochlear potential; reduced endocochlear potential; reduced endolymphatic potential
Parent terms: is a abnormal endocochlear potential
